# PMC6934036 F5

Organism: Homo sapiens
Source: Enrichr library PFOCR Pathways 2023
Set type: genes read from a pathway figure of a published paper
Resource: https://pfocr.wikipathways.org/

Genes (12):
- APC (APC regulator of Wnt signaling pathway)
- BCL9 (BCL9 transcription coactivator)
- CDK14 (cyclin dependent kinase 14)
- GSK3B (glycogen synthase kinase 3 beta)
- LGR5 (leucine rich repeat containing G protein-coupled receptor 5)
- LRP5 (LDL receptor related protein 5)
- LRP6 (LDL receptor related protein 6)
- MYC (MYC proto-oncogene, bHLH transcription factor)
- RNF43 (ring finger protein 43)
- TAFAZZIN (tafazzin, phospholipid-lysophospholipid transacylase)
- TBP (TATA-box binding protein)
- ZNRF3 (zinc and ring finger 3)

Study: PMC6934036
